Organism: Homo sapiens
Source: Harmonizome dataset HPA Tissue Protein Expression Profiles (part 2 of 2)
Set type: tissue
Association: protein-tissue associations by differential expression of protein across tissues
Measurement: protein expression by immunohistochemistry

Low expression, continued:
OAZ1, DIS3L, CHI3L2, SAMD12, AGPS, TRAIP, PFKFB3, NR4A2, DAPL1, AWAT2, NEMP1, LINGO2, KRR1, GPC6, USP51, DESI1, CNMD, SZRD1, CTSV, TPCN2, CDK17, FNDC1, HTR3B, CCDC14, NOS2,
PGP, SMCO4, SIPA1L3, SSC5D, FUT8, STAMBPL1, HDAC5, DRC10, TBC1D19, PRMT1, MYO3B, MAPKAP1, PPP1R2, CRELD1, CARD11, JHY, KIAA0753, EFCAB5, NENF, ANKRD20A2P, ANKRD20A4P, TUBB2A, PNPO, HLA-B, LINC02897,
FBXW5, MAP6D1, ATF7IP2, PPP1R7, ACADL, PLK5, CCP110, MRPS9, EHBP1L1, KCNH2, POMGNT1, MAMDC2, ERCC1, FH, ZC3H8, FLVCR1, CTDNEP1, RNF44, PEBP4, HNRNPA2B1, CEP85, OTOP1, SMIM20, GLDN, SLC11A2,
SNRPA1, BDH2, NAA16, SF3A3, NUDCD1, CCDC9B, MTNAP1, RBM20, FIBIN, DENND2B, SULT2B1, NDUFB7, CPEB1, FXN, MCM6, SLC22A16, IRGQ, LSM7, KLF7, STX11, TIPE3, ASAP1, MGST2, PKN1, TIMM17B,
S100A11, LRP4, FMO4, HOXB9, C12orf42, NKAIN1, ATF7IP, FTL, PEX7, MTUS2, VPS33A, TM9SF1, MKRN2, DUXA, VPS29, AKNAD1, PCDHB5, PLXDC2, ALDH3B1, RNGTT, HINT2, CLDND1, LIN9, COQ10B, LYPD2,
PTMA, C1QL2, USP40, PGPEP1, SEL1L3, LRRC25, CPA5, FAP, FAM174A, ANKS1A, PTF1A, IZUMO3, TIGAR, PUM2, P3H2, THUMPD2, ELOVL2, TEX22, DBX1, GINM1, TMEM139, ACTR2, PHOSPHO2, MMGT1, INSYN2B,
RBM33, PLPP2, ACSL4, POFUT4, MIER2, PPP1R9A, ITGB4, SFMBT2, DZIP1, LRRC2, BACH2, ZBED2, ZFP36L2, CTDSPL2, APIP, MGA, PCARE, KPNA6, POLR2B, CNTNAP1, PARP16, PRRC2A, PDCD11, PARP11, EFNA1,
ATP13A5, PCDHA4, SLC35B3, MSL2, SLC25A21, NAT1, DDX3X, B4GALT1, ATP1A4, SNX1, SMARCC2, LOC102723646, ATP8A1, CSNK1G3, CCDC40, ARHGAP9, C15orf40, CDH9, FAM161B, GRHPR, SCYL3, ASPDH, ZNF641, ITGB3BP, ABCB8,
KLHDC3, FBXO38, PSME3IP1, PRKAB2, PRSS55, ARL6IP5, ATP5PD, AADACL4, DNM2, GCN1, EMC3, HLCS, RRP8, ZNRF1, CTNNB1, SEMA3A, ATP6AP2, METTL13, SLFN14, PSMA6, TRIP12, EPHA1, IFI30, WDR35, CKS2,
PSMB9, DOCK8, EMILIN3, INSM2, SGPP1, CCDC191, LRRC18, FAM169BP, SLC25A38, TMEM119, MPZL3, IL1R2, ZNF250, NLRP1, S100A1, DMRTA1, SENP3, KSR1, ACAA1, SPATA33, ACAP1, AS3MT, PDE2A, BCL2L2, DOCK6,
TRADD, METTL25B, HGSNAT, ZNF274, LRIT2, MTR, KIF6, YLPM1, PYHIN1, POSTN, KARS1, MICALL2, MELTF, P2RY6, EFCAB6, LOC101927144, RGS19, TNIP1, NR1H4, TAF13, ALKBH4, ARRDC1-AS1, TSHZ1, SH3BGRL2, FMNL2,
SUCLA2, SPNS1, DHFR, ST7-OT4, GSK3A, CCDC43, TENM1, ARRDC4, EIF2D, EMID1, C1D, METTL4, LGI3, KCTD18, KAAG1, TCP11L2, MRPL15, SPRED1, ASTE1, N4BP2L2, MUL1, GPR183, CARF, ZSWIM8, HJURP,
VDAC1, IL20RB, FN3KRP, NAPA, ZNF227, ZFYVE16, CCNE2, RAPSN, ERGIC3, KLHL38, DMRTA2, AIDA, TNPO2, DCHS1, SHMT2, PDCL3, SGSM2, TEKT4, CYSLTR2, ARID1B, ZNF891, IVD, DDX60, EXD3, BRAF,
PCCB, C16orf54, USP16, FOXQ1, NAA40, CST9, TUBGCP3, EEF1AKMT1, GTF3C1, GRAP, CKS1B, PRSS36, AK6, SEC24C, PA2G4, MIR3064, FAM120B, UBE3A, MOCS2, LOC100128398, CDC37L1, MIX23, FAU, RUFY3, GNB5,
RDH13, ETFBKMT, XYLT1, PNPLA5, ZNF598, SIRT7, PABPC1, DPP7, PARP12, KCNMB2, CDK14, CTIF, P2RY10, PTPRJ, BRAP, EIPR1, STT3A, PKIB, CLIC4, VIRMA, TMEM121, SRBD1, ARHGEF12, GLIPR1, TBL3,
KIF25, AFF2, CAMKK2, PAIP2, DDIAS, ISOC2, ABCG1, ACOX1, SPATA12, FDPS, LST1, MTERF1, TRAPPC13, SLX4IP, PTGFRN, IFIT1, WRN, ID1, ME2, LRP5, NDUFAB1, MAP2K5, SHANK2, PPP2R5C, SUDS3,
SUCO, TMEM8B, MAGEE2, GFI1B, NUDT2, MRPL57, LLGL2, ATAD3B, ATAD3A, TBC1D31, SVOPL, GART, HSD17B7, MAP2K7, CLCN2, MOB1A, MOB1B, ITGB5, CCDC18, CAGE1, SLC25A22, TEAD3, PDE8A, PPP1R12C, CCDC190,
SLITRK4, PGS1, MYO5A, SKIL, INHBB, ANAPC2, COMTD1, NSUN5, TMC8, PMS1, LPAR2, WNK2, NETO2, DNAAF10, UBAP2, HMGA2, LRRC14, COQ4, TRIM5, ATP8B1, STX3, PGBD2, CTBS, MYO1E, MORF4L2,
MALRD1, TRARG1, PELI1, PELI2, MOB4, SNX32, PTPN13, RSBN1L, PUS7L, CLEC4D, GPC4, TUSC1, DMP1, LOC388813, DIPK1A, AP2M1, PLA2G15, EHHADH, PWWP2A, ZNF304, ARL10, FUZ, RPS20, IGDCC4, ATP11AUN,
GNL3L, DEFB133, MOB2, MFSD8, GARIN4, SRCAP, CTAGE9, CIAO2A, EIF2AK2, MEAK7, MIMS2, CHP1, NUBPL, KPNB1, ZNF791, PTPRQ, RBFA, PITPNC1, SLC6A5, RAET1E, PP12613, CYB5R5, PPEF2, ANKRD50, LOC101928168,
WBP1L, WIF1, PRCC, MAGOH, XPOT, AHDC1, LOC102724204, DUSP22, THYN1, KBTBD4, PIK3CA, PPP2R5B, NHERF4, RAB6A, FAM135A, MMP11, NALCN, ALKBH3, MRPL48, SPATC1, FAM227A, TIMELESS, CNPY1, UNG, NTRK2,
KCTD9, GDAP1, ACTR3, TMEM64, ABHD15, ZNF582, KLF5, UBR2, GLTP, ZNF678, CCT6B, AK8, MIA2, TRIM8, NABP2, SAXO2, FRMD8, RAPGEF1, DSG2, CCDC57, SNX29, CCR6, PNISR, SPHKAP, DCPH1,
IER5, SRSF6, JADE1, PES1, VPS37D, SH2D5, FNDC9, NAA10, CFAP96, REEP6, TAF7, TMEM150A, KRTAP19-4, SLC31A2, SYCP2L, ZDHHC17, ASIC2, RPL4, CCDC102B, IRAK4, CCDC86, NT5M, SORCS1, SPIRE2, LAP3,
DPP10, ABTB2, RPGRIP1L, N4BP2L1, LPCAT1, NCOR1, SELENON, MRPL36, UBE2G2, LFNG, OR2T11, BAMBI, C12orf76, CDC50A, METTL5, B3GNT5, SHISA5, ZBTB34, FXYD5, DNAH7, FLJ32790, ADAMTS7, CAPZA2, SHC2, ZC3H10,
PROKR1, RPL3, PRRC2C, MAGOHB, ABAT, SDR9C7, USP9X, ANKRD40, SPATA2, CCT2, CASP9, M6PR, JAKMIP2, UTP25, CLSTN1, ANAPC7, EMC10, RALGAPA1, P2RX2, TOM1, VEZF1, KIAA0825, ADGRF1, ATP13A4, NRARP,
VWA2, MC5R, ROBO3, SKP2, GNG5, LPGAT1, CHIC2, CHIC1, CHAF1A, FAAP100, ANAPC1, MEPE, TRMT10C, SNIP1, ZIM3, BEGAIN, FNDC3A, PPP6C, FCRLB, CABP5, ATP7A, GINS1, ZCCHC10, FAM24A, FAM24B,
DYNLT3, LIPC, EAF2, CABP1, TSSC4, CDH3, KRTAP22-2, SRD5A3, RPS4Y1, RPS4X, TGIF1, R3HDM4, ABHD8, PSMC4, RGPD1, CCDC117, FAM131A, TXLNA, PARK7, BPNT2, AIRIM, ADAMTS3, DENND6B, ARHGAP40, SLITRK2,
PHLDA2, OPTN, HAUS1, FZD4, RASD1, PARL, CCDC77, GALNT15, ZDHHC18, LIMS4, LIMS3, LIMS1, HNRNPA0, NEIL1, FDFT1, RASSF1, ADA, RAB6C, TADA3, TIMP4, MYOM3, FAM228A, LOC113230, USPL1, ANP32A,
MSTO1, KDM2A, RIT1, DGKA, ATP13A1, HTT, REP15, HDC, MISO1, NOMO2, ASPA, TSLIG3C, TMEM44, ZP1, TBR1, RUFY4, EPB41L4B, TMEM204, RAP1GAP2, SLC22A23, TMED4, TMED9, OTUD6A, ADAM9, RPN1,
H2BC18, JCAD, TOMM70, CEP70, TPRKB, UNC93B1, GNAI2, SON, NDUFB11, CWF19L2, RETSAT, NUSAP1, ACBD3, GRIN2C, PANK4, HOXC11, CIROZ, TBX18, TMEM39B, GGA1, ALPL, OTUD4, ENC1, ZNF514, CRYGN,
NUP93, RASD2, HINT3, TMEM38A, MIF4GD, HOOK3, HTR1D, RNF214, ZRANB3, ATXN2, LGALS9, SVIP, SLC9D1, CLPSL2, KLHL31, SFT2D2, TMEM18, F3, SLC11A1, PRPF40A, FRMD4B, PARP2, ACYP1, OSM, TM7SF3,
TRIM40, SPAG5, MAGEB17, AKAP9, PLEKHA1, BCL7B, LPIN1, FAM222A, GATA6, TRIM38, UBL4B, EFNB2, NR1D2, ZNF667, PPA2, RSF1, SKIC8, POU2F1, NBEA, ZNF687, VWA3A, CFAP53, RPLP2, GLRB, PLD5,
HEPACAM2, PHGDH, XKR4, RWDD4, USP49, GK5, SRSF7, TRMU, UBE2U, STOML1, MRPS18C, SDC2, LBH, C1QTNF2, RPL30, AFG3L2, HIPK1, BIRC8, SMYD3, CLPX, GEMIN8, OTUD3, TTC31, MORN5, C10orf95,
IGBP1, NLRX1, KIF17, SHLD1, LONP1, PIR, RNF32, NPS, NMNAT2, ZCCHC24, PRKAR2A, CIT, POGK, ANO3, SYAP1, MECR, ZNF546, IBA57-DT, GUCY1B1, RASGRP4, PTHLH, ZC3H4, COL11A1, NFKBIL1, TOB2,
LIMA1, CCDC167, ARL14, CWF19L1, SMC5, MROH2A, ZC3H12D, ELMOD2, NOMO1, TAS2R42, SNU13, USP32, C9orf40, GRPEL1, BIK, TET1, NBAS, OIT3, PLD2, ICA1L, CPSF4L, RNF187, NCK2, GFM1, PSMD13,
SEMA3C, DCLRE1A, MRPL16, TCHP, KCNJ4, TTC8, RBM18, ZSCAN23, ZFAND6, NPHS1, PDHA1, BTG1, TAC1, POLR3F, FAM199X, TMCC1, FUCA2, EGR3, PNMA8B, HNRNPC, TPRG1, FAM180A, TREM2, KDM1B, CSAD,
ZDHHC11B, ZDHHC11, ATAD2B, RRAD, GGN, BNIP1, FLJ40288, HPN, SLAMF6, C22orf15, SPMIP7, MPZL1, FAM163A, CALR, GFRAL, ZNF462, ZNF277, TPH2, MRM3, NOTCH1, CEP44, GLT8D1, AKAP13, TGFB1I1, CGAS,
FAM89A, GMPR, UQCC6, PEX13, DRAM2, MMS19, PCED1A, DPM1, GRK2, WDR77, ESD, MAP3K4, GSPT2, RPLP0, PSENEN, CLTA, EXOC3L1, NLRC4, SECISBP2L, MED26, RTP2, NSMCE4A, MICAL1, ANKRD12, LRRC15,
SETD9, SNX4, UFC1, ZBTB21, NEURL1B, CPT2, RFX3, ABCG4, MTCL2, RNF5, PCYOX1, KTI12, CLHC1, MCF2L, POLR3C, ZNF688, CXCL12, MMP15, MRPL4, TINAG, MRPS15, SIGLEC9, SCLY, PDHX, DTYMK,
FOXN1, ATF3, ENGASE, SURF1, NAA25, ASPNAT, GARRE1, CARD14, PPP2CA, SLC38A10, SYK, RGL2, PIPOX, CCDC90B, NELL2, PLA2G6, AADAT, PYCR1, TOR1B, NOG, ZIK1, AGBL4, DHRS12, ZNF581, RPL11,
AGL, TENM3, CLASP1, SP110, RRH, ZFP57, MRPL23, CEP192, BFSP1, SERPINF1, ADAMTS5, SHROOM2, AOC1, ZNF34, TM2D2, CRACR2B, MTBP, DIAPH1, GORAB, TXN, MPL, LARP4, LCOR, CCDC42, CAMK2G,
IGF2R, ORAI3, FAM217A, PSMF1, DEPDC1, HFE, SMARCAL1, FAM231A, PRAM1, FAM231C, LMO7, BAD, IPO7, SLC16A7, TMX1, PLRG1, GPR62, DNAJB9, MBIP, C8orf33, PRDX5, SOBP, SFMBT1, SLC67A2, SLTM,
GUK1, TAF1A, MIA3, SPMIP3, FRMD6, COL25A1, VSTM5, ARHGEF25, WDR3, RASSF9, TXN2, KCNN3, INTS10, SLC35F5, RGPD5, RGPD3, RGPD4, PXK, FADD, NACC2, WWP2, LINC01600, ANKRD6, IGF1R, TRNAU1AP,
FAM53A, LMF2, SIRT1, IGSF9B, HSD17B8, REV1, DEPDC4, APOOL, ELOVL5, YBX3, SUOX, MTX1, NMRK1, HACL1, PDE4D, KDM7A, POLR1F, KAT6A, TRIAP1, LRRC74B, ADAM23, NME7, EXD2, PTCD2, TYW1,
HCFC2, ZNF324B, DYRK1A, TXNRD1, GPRIN1, REXO1L1P, MCL1, ANK3, CCDC110, ALDH18A1, ZNF350, SLC35A2, DENND1B, CYB5D2, FKBP2, FTH1, FTMT, PRSS53, NDUFA7, NADSYN1, CNTF, SPMIP10, KCNRG, ARID3A, SLC9C2,
KLHL29, SENP8, CEP170B, GMNC, OGT, PKP3, PCDH17, CDH18, CNTRL, TRIML2, NOA1, TAOK3, IL5RA, LOC102724825, SCAF11, SEC63, PPM1H, PTK2B, ANKRD7, DNAH10, TMEM108, TM9SF4, EIF3G, ZNF549, MRPS24,
SLC10A7, DDX10, LAMP5, CHM, SF3B2, USP53, PPP1CA, KIAA0319L, CIMAP3, RNF220, PYGO2, TOR1AIP1, IGSF11, SH3RF2, KIAA1328, IFT80, EIF4A3, RANBP2, FZD8, GJA1, CDC42SE1, ATPAF1, PABIR3, FAXC, CLMN,
INTU, TXNDC8, PEX16, MX2, PRRX2, PAPOLG, SLC30A6, PEA15, SMCO2, HCFC1R1, CTAGE8, LIG1, SFXN2, PRKRIP1, IL24, GID8, MMADHC, ILRUN, PEX19, TPH1, CD86, ARFGAP1, SMCHD1, NAV1, SCAPER,
CSRP1, CSRP2, GJA10, RGS3, SUPV3L1, STK17B, SKA3, KLHL7, CTAGE15, YJU2B, ATP1A1, STX5, WDR90, NT5C3A, KRT9, LGALS8, MMEL1, NANP, SNAPC4, CSTF1, RAD9A, CEP55, MAGT1, TUSC3, MBLAC2,
NDFIP2, ASPHD1, CCDC15, PHLDB2, OGFOD2, CDC25B, LIPK, CCDC180, SH3BP4, SYTL2, DCUN1D2, DISP3, LRRC7, CRACD, NIT1, CDKL4, ADD2, PEX26, PGAM5, MAN1A2, TMED2, MAD2L1, CHAMP1, MRS2, EIF5A,
PCNA, SHH, LPCAT4, TP53I11, FBXL20, PGAP3, ARID1A, NUP62CL, SOCS4, SCYL2, SRFBP1, DENND4B, RFX5, MYT1, RBBP6, CACHD1, VAMP5, SUSD3, PRDX3, ELOA, PLAC9, IPMK, KIF18A, ARID4B, DNAL4,
SPINK6, POLR1B, LOC101929829, CPSF3, TBP, GPR19, ECE2, KCTD6, GALNT7, FAM186A, PSMB1, ACADVL, DPP8, SMC6, ZBTB17, PMVK, OR4X2, KYNU, TSPAN13, FBXO27, C2orf15, DMRT2, CAPN10, WDR64, CITED2,
SH3YL1, VRK2, SNX7, STK39, AGGF1, SIGIRR, CNDP2, BAK1, C15orf32, SYS1, RHBDL2, TTI1, KLHDC10, C11orf52, MRPL44, ZNF358, GRK3, CAMK4, PTGS1, PI4K2B, ZBTB37, LENEP, TECR, NFATC2, GOT1L1,
MSX2, CD244, DCAF5, CADM1, F5, AIFM1, ACSL6, ETV4, MAZ, SURF2, TMEM71, PUS3, NT5DC4, FHIP1A, FAM81A, C19orf18, TMEM138, NRK, FAM107B, NME3, KIF2A, LSR, MIGA1, STRIP2, SWT1,
MAFB, LOC102723702, TOMM6, TMEM192, PPME1, JADE3, SLC30A7, SETD7, GLT8D2, VPS35, VSIG2, LOC101060835, ELL3, CISH, P4HB, RELB, GPC5, NMT2, TMPPE, FAM219A, MARCHF8, TET2, DISC1, BUD13, CTAGE6,
LZTS2, SLC1A4, CCK, SPRY4, USP14, TOX4, ALB, SHANK1, PPP1R26, PMPCA, VDAC3, HOXA1, PHLDA1, DCTPP1, TNRC6B, CARMIL3, SCUBE2, XBP1, C3orf62, PPP3R2, PPP3R1, CD300LD-AS1, EMILIN2, PRKCZ, SPATA20,
SCGB2B2, WDR45, KAZALD1, RAI14, SCN11A, MPPE1, CYP26B1, ZNF572, WDR5B, RIPPLY3, AOPEP, SUPT20H, ALKBH8, TLE2, GIMAP5, PSTPIP2, COBL, SMG7, TRIM35, TMEM263, CEMP1, BAALC, ATPAF2, ZNF655, LIX1,
STAT4, RO60, ICMT, RNF157, C9orf163, NFKB2, TMTC3, CDR2L, LINC02907, GSG1L, SAMSN1, GDI2, ARHGAP11A, PEX11B, ZNF554, NPAS2, KCNJ2, LIAT1, CDON, OR51Q1, APLNR, STAT2, MRPS14, CCDC83, MID1IP1,
ZKSCAN5, IMPA1, TXLNG, SLC19A3, ADA2, IL4I1, LRRC27, ITPR3, NLRP10, LPAR5, NTAQ1, CYYR1, C17orf75, ENPEP, RPL10A, SNRPB, BTBD10, BAIAP2L2, LOC81691, CFAP410, LMBR1, LINC03040, TMEM184B, NASP, LILRB5,
PCDH12, CEP97, SLC25A13, RPS9, GUSB, OTOP2, TLE1, ODAD1, MGAT2, TMEM51-AS2, FSTL4, DMXL2, EIF3H, L3MBTL3, MMAA, C7orf25, ASIC4, TNFRSF1A, ZMAT2, MAP10, ARHGEF18, SLITRK6, TCOF1, MAP2K3, IL18RAP,
QRICH2, RBM27, CCNJL, TMC7, CDH1, THOP1, C11orf86, TSACC, PSME4, MSL3, SCRIB, CNR2, RAD51AP2, GCDH, TGDS, BCORL1, AACS, DLD, WNK1, CDCP1, CRYZ, DDAH1, ANKHD1-EIF4EBP3, ANKHD1, MOSPD2,
RTL8B, RTL8A, RTL8C, UQCRFS1, KAT2A, SAP30, ZNF329, ZNF576, ENPP4, COL24A1, DEMA1, MUC1, THEM4, METTL24, CDC34, ATG12, ALDH1A3, LRP12, GMPPB, RPL19, SPMIP8, VANGL1, DCAF7, HOMEZ, NGRN,
IDE, RABEPK, KMT2D, PDE8B, RARS1, ZNF19, TES, CTSZ, TUBB4B, OTP, SYNGR2, NME8, SAV1, PNKD, PLPBP, RASGEF1A, CDIN1, NUDT7, LYSMD2, CCDC13, ACOT2, ACOT1, RAB3D, GALNT6, DHODH,
SIT1, LOC148413, TBC1D1, PROZ, CTHRC1, DBNL, CRH, WRAP53, DYRK2, C10orf88, FOXN3, FUCA1, ARGLU1, ATN1, TRIML1, MORN4, GALR2, ACOT12, MAPK1, VAMP4, TMEM94, SS18L2, RPS14, OMA1, DST,
COL5A3, VASH2, NRDE2, SERTAD4, PBDC1, CAPZB, TRMT13, CMTM4, METTL18, DR1, CENPH, FMO2, SCN3B, ACSF2, ACLY, TSPAN6, DPY19L4, DYNC2I1, AGAP4, AGAP9, AGAP11, HECA, CENPM, UPK3B, KIAA1549L,
PAQR9, C5orf24, LOXHD1, BMP2K, ADCY2, PSMD9, UMPS, BORCS7, MYC, DNAJC13, LIMK1, RPGRIP1, UFL1, UBE4B, SBDS, MIDN, NTF3, ABHD13, CYBC1, PIK3CB, CFAP221, AP1AR, OR5T1, ALPK1, AMZ2,
MAPK13, ATP6V0D1, CHMP1A, CMSS1, CCDC157, ZNF317, RPS23, HS1BP3, DDTL, FKTN, DUOXA2, SEPTIN8, POLE3, ADAMTS18, MLF1, OAS2, ZBTB24, CWC22, DSN1, C1orf174, LOC102723473, FAM187B, LMAN1, CCDC91, GTF3A,
EPB41L1, VPS53, ANGPTL5, METAP1, CTXN1, ABHD4, SAR1A, DHX57, HDGFL3, C18orf54, SLC33A1, FAM76A, TBC1D21, MRPS25, COL5A1, WASF1, PCDHB15, PTGDS, TRUB1, AGPAT2, ZNF354A, CTBP2, WNT9A, CXADR, AMBRA1,
SMU1, STAU2, EPHA10, ZFP91, PLCL2, MRPL32, VEGFD, ZNF322, CRELD2, RAB41, ST7, ZNF540, DNAJC24, FASTKD4, KRT37, IFNG, LOC100507670, NAAA, CSF1R, H1-4, SLC5A5, SOCS6, ZNF248, FRK, CYB5D1,
WDR86, ARHGAP31, PRRG2, RANBP6, CCNL1, CALHM5, EEIG2, HLA-DPB1, MAP9, METTL15, DEFB118, ADPRH, RORA, CORO7, CA14, HCFC1, GNL3, DCUN1D1, SPIDR, MRAP2, G6PC1, BCL10, MYLK3, SRRM5, GCSAM,
PGM1, KLK14, UXS1, RPP30, FAM167A, RAB11A, FTSJ3, RNF8, HIVEP1, POTEJ, CORO7-PAM16, KATNBL1, CFAP141, CSRNP2, RFC1, BBS4, SLURP1, ABITRAM, PPT1, ABRACL, OAS1, ATF5, TRAPPC8, MKS1, DPM2,
CXCR1, RPL26L1, SRPK2, GPN3, ATRNL1, PTCD3, RAC3, SERPINB5, OTUD1, ITM2B, ZNF606, BACE2, TSPAN4, DTNB, NCKAP1L, NUFIP2, YOD1, SRSF9, RPL23A, PHTF2, TXNDC12, P2RX3, NEUROG3, WDR19, GNRH1,
TNFRSF9, ATF6, B4GALT2, WHRN, SIGLEC7, DPH2, PCDHGB3, BIVM-ERCC5, ZNF189, SOS1, MMP2, DNAJC19, TNFSF14, CCNI2, MFSD12, BNIP5, VAPA, SEMA4G, NUDT16L1, IGSF1, TRIM61, TMEM168, WDFY3, FBXL13, HEMK1,
ALG2, GSTM2, WEE2, TWF1, BCL9, EEF1D, ADGRA3, HMGCS1, C19orf47, ITGA6, PSMA3, DNM1L, ACER2, SAMHD1, GAL3ST1, STOML3, AIFM3, NONO, LOC729173, TTC17, ZNF75A, BCAR1, MRPL17, GRHL2, SEMA4C,
LYPD6B, NLRP14, KIAA1217, GRAPL, TNFSF4, WAPL, TTLL3, CCAR2, PRSS27, CCDC160, PDCD2, AARS1, SLC39A6, IL25, ASB6, PRSS57, SCTR, FAR2, BZW2, AOC2, TARBP1, IFT56, FIRRM, IFITM5, GIPC2,
COL13A1, TEX35, EHMT2, IL15, MARVELD2, LOC100129603, SANBR, PLCE1, RUNDC3A, SLC24A3, BLTP2, PTGR1, LRRC20, NDUFS6, CHD7, ANKRD39, LMTK1, NUDC, ULK3, RABL2B, XPO6, ZNF160, GRIN2D, ANKZF1, NDEL1,
MAML1, KCNA10, EIF3J, ATP13A3, LSM14B, BMP4, TGFB3, SEPTIN6, SEPTIN11, GABARAPL1, PCDH10, PRR11, HOOK2, PRR32, FAM216B, CUX1, SPATA6L, ASXL3, FGD4, SLC38A12, ESF1, RNF175, CAB39L, PIP5K1C, ADGRG3,
ASB8, GGA2, ADPRM, MAPDA, MAP3K1, GRTP1, MEGF10, FNBP4, ACSF3, ZNF286B, MBTD1, PCDHA2, RGS16, VTI1A, PLXNB1, LOC102724007, PTER, SLC27A6, FBXW7, ZNF674, RBM47, HS2ST1, LONRF1, CLCF1, PLEKHG5,
USP42, SGTA, CHKA, SCARA5, PDE4B, LIN28A, VN1R4, TRIM55, ARHGEF3, RAPGEF4, PIK3R1, SMPD4, USP1, CILP2, CA11, IL1RAP, IL21R, FBXO33, SEMA3F, FOSL2, WDR46, PAPSS1, LOC102724615, JAML, SAMD14,
LRCH4, GIMAP2, ANAPC11, HIC2, DOK1, DIP2C, NAGK, NQO1, HGS, TIGD4, DAP, RBM38, SLC27A2, GLCCI1, CFAP92, IRAK2, MRPS35, MS4A8, LOC100996919, CANX, DUS2, ABCB9, PLK4, POLR3K, MOGAT3,
SCN9A, C3orf38, PAF1, GOLIM4, PRRT3, LRRC37B, ACBD4, RAD17, FIP1L1, B3GAT3, VWC2, ARHGEF35, JPH2, TEKT1, C21orf58, DEFB114, GALT, MED20, TJP3, CCDC144A, NAALAD2, C3orf52, FAT3, HSD17B14, VIP,
FAM13B, CPSF7, TMEM98, PGLYRP4, ZNF44, HSPE1, ATAD2, LDLRAD2, DCTN6, GAPVD1, SLC22A7, LINC01545, LOC100507855, KLC4, CIMIP2A, CCDC106, LUZP2, MAPK8, SLC45A4, OTULIN, THTPA, TTLL7, TNFRSF14, BCL9L, CNNM4,
MGC34800, PAG1, CLPTM1L, GOLGA1, SPATS2, KDM6B, EVA1B, SSX2IP, SOX8, SLAMF9, AAR2, ACAA2, RABL2A, CRTAC1, PCCA, KLF15, SLC30A1, TSPAN14, FHDC1, FAM9A, SPATA17, SLC5A12, ACCS, NCLN, DGUOK,
ZNF610, SPSB2, NOP2, TENT4A, CMTM1, NDUFV1, SLC75A1, ETAA1, DIAPH3, TIMP3, ARHGAP32, NEUROG2, EIF3E, FERRY3, RRM1, SULF1, MAPT, IMMP1L, GPT2, GCAT, PRPF4, ABCC10, POMT2, DNAH1, PNPLA7,
RNF7, PFDN5, VPS36, CRBN, ZXDB, ZXDA, INTS6L, TNFSF18, AMD1, NOX5, PKP4, UCHL5, RPS16, ATXN7L2, TM2D1, RDH14, CCNC, PLEKHS1, USP21, SLC37A4, SLC20A2, CYP2U1, MGAT4A, AURKB, NAT8,
ZC2HC1C, ZRSR2, HYAL1, MOS, IL36R, CEP72, NBEAL2, QTGAL, PLS3, SUPT5H, IFI44L, ZC3H7B, TRAPPC5, CPED1, GPER1, FZD6, TEX2, SYT14, LZTS3, PDCD10, ACAP2, PPP2R2B, CACNB1, DUSP28, PHYKPL,
SRRM3, CD300E, SMCO3, IHH, AGBL2, PKIA, CEP164, VSIG8, HTR1E, ZNF473, GPRC5C, ZFYVE27, ACKR3, SIGLEC8, LCORL, VBP1, RRM2B, LILRA4, OSCP1, TREX2, SAC3D1, ZFP3, BROX, GLS2, MAF1,
CCDC85C, TBCEL, PXYLP1, NWD1, CIAO2B, SIGLEC14, MAP3K20, ZBED8L, ZBED11, HMGCR, ARFIP2, POFUT3, EID2B, TASOR, FUT6, FUT5, FUT3, CNOT4, GALNT12, GALC, NRROS, CD47, SPTBN2, RAP1A, NOM1,
PSME3, SLC47A1, PIGX, ZNF703, RIC8A, SNORA63, LDLRAD3, PCDHB8, PEAR1, MITD1, C8orf44-SGK3, SGK3, ANXA2R, ACAP3, RNF128, WNT8A, FSTL3, ZSCAN32, SWAP70, MEN1, RPF2, PTS, COG3, JUP, TEX13B,
PPP6R1, UBXN10, ITSN1, VPS18, NXNL1, MESD, MIA, NDUFC1, CLDN3, PRR23E, DMAP1, PRM3, CCDC158, ERCC6L2, CCDC28B, DTNBP1, MAPK11, TMEM237, NKAIN2, MIB1, PNPLA1, PRR29, EMCN, CISD2, EPN3,
GSTK1, PCDH11X, UNC13A, FAM53B, ARHGAP44, KPNA5, FAM161A, PXMP4, ZNF682, PRICKLE2, UBAC2, CDC42EP2, ACSS1, ITPRID1, IFI44, CBLC, NQO2, RRN3, LDAF1, GDPD2, OR51E1, HEMK2, KCNJ8, SNRPD2, HIVEP2,
PNMA2, BAIAP2, FCRL5, KIAA0513, MSMP, BHLHE40, MYO7A, ABLIM3, SLC9B1, XKR9, GJB2, SNRPD3, WDR89, OR6P1, FSBP, VPREB3, LYPD1, DNAJC1, NAP1L1, GPANK1, HDHD2, OAT, HTR1F, GJC3, CRIP3,
DEFB125, SLC7A5, VCL, RANBP1, ABHD3, NAT10, C2CD2L, ZNF654, USP37, CFAP47

Gene set: ovary
One of the typically paired essential female reproductive organs that produce eggs and in vertebrates female sex hormones. (BRENDA Tissue and Enzyme Source Ontology, BTO_0000975)
